Cell type: Dendritic cell, Spleen
Species: Homo sapiens
Database: CellMarker 2.0
Cell Ontology: CL:0000451
Papers: Response of the splenic dendritic cell population to malaria infection. Infection and immunity 2004 (PMID 15213168) | Natural killer dendritic cells have both antigen presenting and lytic function and in response to CpG produce IFN-gamma via autocrine IL-12. Journal of immunology (Baltimore, Md. : 1950) 2005 (PMID 15728467) | Transcriptional Basis of Mouse and Human Dendritic Cell Heterogeneity. Cell 2019 (PMID 31668803) | Stories From the Dendritic Cell Guardhouse. Frontiers in immunology 2020 (PMID 31921144)
Tissue: Spleen
Condition: normal

Marker genes (9):
- CCR7 (C-C motif chemokine receptor 7): experiment (PMID 31668803)
- CD1C (CD1c molecule): experiment (PMID 31668803)
- CLEC10A (C-type lectin domain containing 10A): experiment (PMID 31668803); review (PMID 31921144)
- CLEC9A (C-type lectin domain containing 9A): review (PMID 31921144)
- ITGAX (integrin subunit alpha X): experiment (PMID 15213168, 15728467)
- SIGLEC6 (sialic acid binding Ig like lectin 6): experiment (PMID 31668803)
- TCF4 (transcription factor 4): experiment (PMID 31668803)
- THBD (thrombomodulin): reported as CD141; review (PMID 31921144)
- XCR1 (X-C motif chemokine receptor 1): experiment (PMID 31668803)
